GO term: iron import into cell
Species: Mus musculus
Database: Gene Ontology annotations
Description: The directed movement of iron ions from outside of a cell into the cytoplasmic compartment. This may occur via transport across the plasma membrane or via endocytosis.
Identifier: GO:0033212
Parent terms: is a iron ion transport; is a intracellular iron ion homeostasis; is a establishment of localization in cell
Child terms with annotated genes: iron ion import across plasma membrane (4); endocytic iron import into cell (2); heme import into cell (1)
Aspect: biological process
Evidence codes: IDA direct assay; IEA electronic annotation; IMP mutant phenotype; ISO sequence orthology

Genes annotated directly (4):
- Steap4 (STEAP family member 4): acts upstream of or within, IDA PMID:16609065
- Slc39a14 (solute carrier family 39 (zinc transporter), member 14): involved in, IMP PMID:20682781; IEA; ISO
- Steap3 (STEAP family member 3): acts upstream of or within, IDA PMID:16609065
- Slc11a2 (solute carrier family 11 (proton-coupled divalent metal ion transporters), member 2): acts upstream of or within, IMP (occurs in reticulocyte) PMID:11739192; IDA PMID:15024413 | involved in, ISO

Further genes annotated to more specific terms (5):
Steap2, Slco2b1, Tfr2, Tfrc, Slc39a8
